Relations of Homo sapiens EFNA1 in curated interaction databases, through Pathway Commons

EFNA1 interacts with ADAM10 (HPRD) [PMID 16239146]; CLPTM1L (BioGRID) [PMID 33961781]; DOT1L (BioGRID) [PMID 35850772]; EEF1G (IntAct/BioGRID/HPRD) [PMID 16169070]; EPHA1 (BIND/HPRD) [PMID 8755474]; EPHA2 (BIND/IntAct/DIP/BioGRID/HPRD) [PMID 8139691, 8755474, 14692877, 19525919, 19573808, 20505120 and 2 more]; EPHA3 (BioGRID/HPRD) [PMID 8070404, 9195962]; EPHA4 (BIND/IntAct/DIP/BioGRID/HPRD) [PMID 8755474, 10366629, 19836338]; EPHA5 (BIND/HPRD) [PMID 8755474]; EPHA6 (HPRD) [PMID 8755474]; EPHA7 (BIND/HPRD) [PMID 8755474]; EPHA8 (HPRD) [PMID 10515610]; EPHB1 (HPRD) [PMID 8755474]; EPHB2 (BioGRID) [PMID 36736316]; EPHB4 (BioGRID) [PMID 36736316]; ESR2 (BioGRID) [PMID 29509190]; GAREM1 (IntAct/BioGRID) [PMID 28514442]; HNRNPL (BioGRID) [PMID 28611215]; HSCB (IntAct) [PMID 24606901]; HUNK (IntAct) [PMID 35914814]; INPPL1 (IntAct/DIP) [PMID 22244754]; KAT5 (IntAct/BioGRID/HPRD) [PMID 16169070]; PPBP (IntAct/BioGRID/HPRD) [PMID 16169070, 21900206]; SUMO2 (IntAct) [PMID 16169070]; TGFBR1 (BIND) [PMID 15761153].
EFNA1 interacts with TNIP2 (BioGRID) [PMID 27609421]; XRCC6 (IntAct/BioGRID) [PMID 21900206].